Organism: Homo sapiens
Source: miEAA, NPInter mature

microRNAs (108):
hsa-miR-548o-3p, hsa-miR-27b-3p, hsa-miR-9-3p, hsa-miR-548c-3p, hsa-miR-548a-5p, hsa-miR-1279, hsa-miR-32-3p, hsa-miR-708-3p, hsa-miR-3130-3p, hsa-miR-2115-3p, hsa-miR-543, hsa-miR-548x-3p, hsa-miR-103a-2-5p, hsa-miR-30b-3p, hsa-miR-501-3p, hsa-miR-466, hsa-miR-105-3p, hsa-miR-520d-3p, hsa-miR-500b-5p, hsa-miR-107, hsa-miR-548i, hsa-miR-4306, hsa-miR-126-3p, hsa-miR-30c-1-3p, hsa-miR-3145-3p,
hsa-miR-30a-3p, hsa-miR-615-3p, hsa-miR-549a-3p, hsa-miR-483-3p, hsa-miR-21-3p, hsa-miR-3143, hsa-miR-548h-5p, hsa-miR-223-3p, hsa-miR-149-3p, hsa-miR-877-3p, hsa-miR-1202, hsa-miR-30e-3p, hsa-miR-1912-3p, hsa-miR-340-3p, hsa-miR-3163, hsa-miR-196a-3p, hsa-miR-30d-3p, hsa-miR-1179, hsa-miR-645, hsa-miR-338-3p, hsa-miR-28-3p, hsa-miR-548f-3p, hsa-miR-330-3p, hsa-miR-548e-3p, hsa-miR-203a-3p,
hsa-miR-548d-3p, hsa-miR-3194-5p, hsa-miR-935, hsa-miR-570-3p, hsa-miR-219a-2-3p, hsa-miR-185-3p, hsa-miR-362-3p, hsa-miR-559, hsa-miR-545-3p, hsa-miR-4262, hsa-miR-524-3p, hsa-miR-219a-1-3p, hsa-miR-4267, hsa-miR-548w, hsa-miR-502-3p, hsa-miR-100-3p, hsa-miR-181c-3p, hsa-miR-409-5p, hsa-miR-423-5p, hsa-miR-1226-3p, hsa-miR-548b-3p, hsa-miR-302a-3p, hsa-miR-634, hsa-miR-186-3p, hsa-miR-548a-3p,
hsa-miR-374b-3p, hsa-miR-181a-3p, hsa-miR-548j-5p, hsa-miR-181b-5p, hsa-miR-4310, hsa-miR-548p, hsa-miR-4644, hsa-miR-539-5p, hsa-miR-544a, hsa-miR-448, hsa-miR-3120-3p, hsa-miR-885-3p, hsa-miR-181d-5p, hsa-miR-500a-3p, hsa-miR-367-3p, hsa-miR-302c-3p, hsa-miR-182-3p, hsa-miR-590-3p, hsa-miR-323a-3p, hsa-miR-1323, hsa-miR-497-3p, hsa-miR-296-3p, hsa-miR-4258, hsa-miR-668-3p, hsa-miR-616-3p,
hsa-miR-373-3p, hsa-miR-510-5p, hsa-miR-221-3p, hsa-miR-605-5p, hsa-miR-656-3p, hsa-miR-382-3p, hsa-miR-494-3p, hsa-miR-374a-3p

microRNA set: DNAJB6
